# hindbrain neural keel

Organism: Danio rerio
Source: FishEnrichr library Phenotype GeneRIF
Set type: genes linked to the term through PubMed papers that mention both

Genes (12):
pcdh19, nectin1a, epha4a, fgf3, fgf8a, notch1a, gli2b, cdh7a, efnb2a, hoxb1b, nectin1b, shha
